Organism: Homo sapiens
Source: Enrichr library lncHUB lncRNA Co-Expression
Set type: genes whose expression correlates most with the named gene across public RNA-seq samples
Resource: https://amp.pharm.mssm.edu/lnchub/

Genes (100):
- VIL1 (villin 1)
- TSPAN8 (tetraspanin 8)
- PRXL2B (peroxiredoxin like 2B)
- TOR4A (torsin family 4 member A)
- SLC35E4 (solute carrier family 35 member E4)
- CAPN10 (calpain 10)
- PDX1 (pancreatic and duodenal homeobox 1)
- R3HDML (R3H domain containing like)
- LY6G6F (lymphocyte antigen 6 family member G6F)
- ASCL2 (achaete-scute family bHLH transcription factor 2)
- TPRN (taperin)
- IL22RA1 (interleukin 22 receptor subunit alpha 1)
- ETHE1 (ETHE1 persulfide dioxygenase)
- FUT3 (fucosyltransferase 3 (Lewis blood group))
- CDX1 (caudal type homeobox 1)
- TMEM45B (transmembrane protein 45B)
- MISP (mitotic spindle positioning)
- LGALS4 (galectin 4)
- FAM3D (FAM3 metabolism regulating signaling molecule D)
- ANKRD40CL (ANKRD40 C-terminal like)
- PRSS3 (serine protease 3)
- PTGES2 (prostaglandin E synthase 2)
- BAIAP2L2 (BAR/IMD domain containing adaptor protein 2 like 2)
- TMEM238 (transmembrane protein 238)
- EFNA2 (ephrin A2)
- ADAP1 (ArfGAP with dual PH domains 1)
- GUCY2C (guanylate cyclase 2C)
- ADAT3 (adenosine deaminase tRNA specific 3)
- MNX1 (motor neuron and pancreas homeobox 1)
- STPG4 (sperm-tail PG-rich repeat containing 4)
- FUT5 (fucosyltransferase 5)
- GMDS (GDP-mannose 4,6-dehydratase)
- FERMT1 (FERM domain containing kindlin 1)
- CLCN2 (chloride voltage-gated channel 2)
- TRIM15 (tripartite motif containing 15)
- SMAGP (small cell adhesion glycoprotein)
- DGKQ (diacylglycerol kinase theta)
- RNF43 (ring finger protein 43)
- GPR35 (G protein-coupled receptor 35)
- HEPH (hephaestin)
- TMEM54 (transmembrane protein 54)
- CIMIP2C (ciliary microtubule inner protein 2C)
- FUT2 (fucosyltransferase 2 (H blood group))
- RTEL1-TNFRSF6B (RTEL1-TNFRSF6B readthrough (NMD candidate))
- GPX2 (glutathione peroxidase 2)
- SPACA4 (sperm acrosome associated 4)
- CYP2S1 (cytochrome P450 family 2 subfamily S member 1)
- LLGL2 (LLGL scribble cell polarity complex component 2)
- ENTPD6 (ectonucleoside triphosphate diphosphohydrolase 6)
- KRTAP5-1 (keratin associated protein 5-1)
- SLCO4A1 (solute carrier organic anion transporter family member 4A1)
- AXIN2 (axin 2)
- EPCAM (epithelial cell adhesion molecule)
- MYO7B (myosin VIIB)
- CDC42EP5 (CDC42 effector protein 5)
- CDX2 (caudal type homeobox 2)
- DGAT1 (diacylglycerol O-acyltransferase 1)
- FBXL6 (F-box and leucine rich repeat protein 6)
- PLCB3 (phospholipase C beta 3)
- HNF4A (hepatocyte nuclear factor 4 alpha)
- NR1I2 (nuclear receptor subfamily 1 group I member 2)
- PDSS1 (decaprenyl diphosphate synthase subunit 1)
- PRR15L (proline rich 15 like)
- RPS21 (ribosomal protein S21)
- TRABD2A (TraB domain containing 2A)
- USH1C (USH1 protein network component harmonin)
- CDCA7 (cell division cycle associated 7)
- SLC26A6 (solute carrier family 26 member 6)
- SPIRE2 (spire type actin nucleation factor 2)
- PIP5K1B (phosphatidylinositol-4-phosphate 5-kinase type 1 beta)
- MGAT4B (alpha-1,3-mannosyl-glycoprotein 4-beta-N-acetylglucosaminyltransferase B)
- CDH17 (cadherin 17)
- EPS8L3 (EPS8 signaling adaptor L3)
- ATP10B (ATPase phospholipid transporting 10B (putative))
- TMEM150B (transmembrane protein 150B)
- PLS1 (plastin 1)
- NEK3 (NIMA related kinase 3)
- BCL2L14 (BCL2 like 14)
- ANO9 (anoctamin 9)
- BCL2L15 (BCL2 like 15)
- CALML4 (calmodulin like 4)
- TLDC2 (TBC/LysM-associated domain containing 2)
- MST1R (macrophage stimulating 1 receptor)
- RTEL1 (regulator of telomere elongation helicase 1)
- LY6G6E (lymphocyte antigen 6 family member G6E (pseudogene))
- TMEM63A (transmembrane protein 63A)
- EPHB2 (EPH receptor B2)
- NOXO1 (NADPH oxidase organizer 1)
- COX19 (cytochrome c oxidase assembly factor COX19)
- PROSER1 (proline and serine rich 1)
- CAPN15 (calpain 15)
- MYH14 (myosin heavy chain 14)
- MUC13 (mucin 13, cell surface associated)
- ANKS4B (ankyrin repeat and sterile alpha motif domain containing 4B)
- POF1B (POF1B actin binding protein)
- TRIM31 (tripartite motif containing 31)
- HPDL (4-hydroxyphenylpyruvate dioxygenase like)
- B3GNT3 (UDP-GlcNAc:betaGal beta-1,3-N-acetylglucosaminyltransferase 3)
- OMP (olfactory marker protein)
- FOXD2 (forkhead box D2)

Gene set: LINC01978
